Disease: metabolic disturbance
Species: Homo sapiens
Database: DisGeNET, all sources
UMLS: C0746556
Class: Disease or Syndrome

Score below 0.1, mostly text-mined (29):
- LCN2 (lipocalin 2)
- LEP (leptin)
- TCF7L2 (transcription factor 7 like 2)
- ADIPOQ (adiponectin, C1Q and collagen domain containing)
- FGF21 (fibroblast growth factor 21)
- BTF3P11 (basic transcription factor 3 pseudogene 11)
- GNB3 (G protein subunit beta 3)
- HTR2C (5-hydroxytryptamine receptor 2C)
- LTA4H (leukotriene A4 hydrolase)
- MC4R (melanocortin 4 receptor)
- MT2A (metallothionein 2A)
- MTNR1B (melatonin receptor 1B)
- MYC (MYC proto-oncogene, bHLH transcription factor)
- TNFRSF11B (TNF receptor superfamily member 11b)
- PPARG (peroxisome proliferator activated receptor gamma)
- MAP3K7 (mitogen-activated protein kinase kinase kinase 7)
- TIAM1 (TIAM Rac1 associated GEF 1)
- UCP1 (uncoupling protein 1)
- DNM1L (dynamin 1L)
- FERMT2 (FERM domain containing kindlin 2)
- SIRT2 (sirtuin 2)
- SIRT1 (sirtuin 1)
- ETHE1 (ETHE1 persulfide dioxygenase)
- BACE1 (beta-secretase 1)
- ADIPOR1 (adiponectin receptor 1)
- SUCNR1 (succinate receptor 1)
- DUSP26 (dual specificity phosphatase 26)
- TMPRSS6 (transmembrane serine protease 6)
- UOX (urate oxidase (pseudogene))
